Organism: Gallus gallus
Source: Gene Ontology annotations
Aspect: molecular function
Evidence codes: IBA biological aspect of ancestor; IEA electronic annotation; NAS non-traceable author statement

Genes annotated directly (1):
- ACE (angiotensin I converting enzyme): enables, NAS PMID:7811282; IEA; IBA

Genes annotated directly: enables, IEA (86):
A0A8V0Y120 A0A8V0Y8C6 A0A8V1A4K2 ACE2 ADAM10 ADAM11 ADAM12 ADAM17 ADAM19 ADAM20 ADAM20L ADAM22 ADAM23 ADAM32 ADAM32L1 ADAM32L2 ADAM33 ADAM8 ADAM9 ADAM9L ADAMDEC1 ADAMTS1 ADAMTS10 ADAMTS12 ADAMTS13
ADAMTS14 ADAMTS15 ADAMTS17 ADAMTS18 ADAMTS19 ADAMTS2 ADAMTS20 ADAMTS3 ADAMTS4 ADAMTS5 ADAMTS6 ADAMTS7 ADAMTS8 ADAMTS9 AFG3L2 AMZ2 ANPEP BRCC3 COPS5 ECE1 ECE2 ECEL1 ENPEP ERAP1 KEL
LNPEP LOC423176 LOC424199 LOC428867 LTA4H LVRN MEP1A MEP1B MIPEP MME MMEL1 MMP1 MMP10 MMP11 MMP13 MMP15 MMP16 MMP17 MMP2 MMP23A MMP24 MMP27 MMP28 MMP7 MMP9
NLN NPEPPS PAPPA PAPPA2 PHEX RNPEP RNPEPL1 THOP1 TLL1 TLL2 TRHDE

Further genes annotated to more specific terms (67):
- A0A8V0Y8W1
- A0A8V0YKJ6
- A0A8V1AEI1
- ADAMTSL2L (ADAMTS like 2-like)
- AGBL1 (ATP/GTP binding protein like 1)
- AGBL2 (ATP/GTP binding protein like 2)
- AGBL3 (ATP/GTP binding protein like 3)
- AGBL5 (ATP/GTP binding protein like 5)
- AGTPBP1 (ATP/GTP binding protein 1)
- ATP23
- CNDP1 (carnosine dipeptidase 1)
- CNDP2
- CPA1 (carboxypeptidase A1)
- CPA2 (carboxypeptidase A2)
- CPA5 (carboxypeptidase A5)
- CPA6 (carboxypeptidase A6)
- CPB1 (carboxypeptidase B1)
- CPB2 (carboxypeptidase B2)
- CPD (carboxypeptidase D)
- CPE (carboxypeptidase E)
- CPM (carboxypeptidase M)
- CPN1 (carboxypeptidase N subunit 1)
- CPO (carboxypeptidase O)
- CPQ (carboxypeptidase Q)
- CPXM1 (carboxypeptidase X, M14 family member 1)
- CPXM2 (carboxypeptidase X, M14 family member 2)
- CPZ (carboxypeptidase Z)
- DNPEP (aspartyl aminopeptidase)
- DPEP1 (dipeptidase 1)
- DPEP2 (dipeptidase 2)
- EIF3F (eukaryotic translation initiation factor 3 subunit F)
- EIF3H (eukaryotic translation initiation factor 3 subunit H)
- ERMP1
- FOLH1 (folate hydrolase 1)
- IDE (insulin degrading enzyme)
- LAP3 (leucine aminopeptidase 3)
- LMLN (leishmanolysin like peptidase)
- LOC121108129 (matrix metalloproteinase-14-like)
- MATCAP1 (microtubule associated tyrosine carboxypeptidase 1)
- MBTPS2 (membrane bound transcription factor peptidase, site 2)
- METAP1 (methionyl aminopeptidase 1)
- METAP1D (methionyl aminopeptidase type 1D, mitochondrial)
- METAP2 (methionyl aminopeptidase 2)
- MPND (MPN domain containing)
- MYSM1 (Myb like, SWIRM and MPN domains 1)
- NAALAD2 (N-acetylated alpha-linked acidic dipeptidase 2)
- NRDC (nardilysin convertase)
- OMA1
- PEPD (peptidase D)
- PITRM1
- PMPCB (peptidase, mitochondrial processing subunit beta)
- PRCP (prolylcarboxypeptidase)
- PREP (prolyl endopeptidase)
- PSMD14 (proteasome 26S subunit, non-ATPase 14)
- SPG7 (SPG7, paraplegin matrix AAA peptidase subunit)
- SPRTN (SprT-like N-terminal domain)
- STAMBP (STAM binding protein)
- STAMBPL1 (STAM binding protein like 1)
- TRABD2A (TraB domain containing 2A)
- TRABD2B (TraB domain containing 2B)
- VASH1 (vasohibin 1)
- VASH2 (vasohibin 2)
- XPNPEP1 (X-prolyl aminopeptidase (aminopeptidase P) 1, soluble)
- XPNPEP2 (X-prolyl aminopeptidase (aminopeptidase P) 2, membrane-bound)
- XPNPEP3 (X-prolyl aminopeptidase (aminopeptidase P) 3, putative)
- YME1L1 (YME1 like 1 ATPase)
- ZMPSTE24

GO term: metallopeptidase activity
Catalysis of the hydrolysis of peptide bonds by a mechanism in which water acts as a nucleophile, one or two metal ions hold the water molecule in place, and charged amino acid side chains are ligands for the metal ions.
Identifier: GO:0008237
Parent terms: is a peptidase activity
Child terms with annotated genes: metalloendopeptidase activity (88); metalloexopeptidase activity (58); metal-dependent deubiquitinase activity (9)
